Organism: Homo sapiens
Source: Alliance of Genome Resources disease annotations
Evidence codes: IAGP association of genotype and phenotype; IEA electronic annotation

Associated genes (3):
- TG (thyroglobulin): implicated, IAGP PMID:1752952
- TEK (TEK receptor tyrosine kinase): marker via orthology, IEA based on Tek (Rno)
- SLC26A4 (solute carrier family 26 member 4): implicated, IAGP PMID:12974744

Further genes annotated to more specific terms (55):
ADIPOQ ADRB2 BTNL2 C4A C4B CA1 CAT CCL2 CD40 CD40LG CTLA4 CYP1A1 DICER1 DNMT1 ESR2 FAS FKBP1B FOXI1 GC GSTP1 HLA-B HLA-DQA1 HLA-DQB1 HLA-DRB1 HLA-DRB3
ICAM1 IFNG IGF1 IGF1R IL10 IL13 IL17A IL18 IL1A IL1B IL1RN IL2 IL23R IL3 IL6 IL6R ITGB3 KIF1A LTA MTHFR OGG1 PPARG PTPN22 SERPINE1 SLC25A16
TNF TP53 TSHR VDR VEGFA

Disease: goiter
A thyroid gland disease that involves an abnormal enlargement of the thyroid gland.
Identifier: DOID:12176
Synonyms: goiters; goitre
Parent terms: is a thyroid gland disease
Child terms with annotated genes: Graves' disease (54); nodular goiter (3)
